ZNF23 (Homo sapiens): relations recorded in MSigDB transcription factor motif sets

ZNF23 has its expression controlled by BACH2; CREB1; E4F1; ELF2; ELK1; GABPA; GABPB1; GABPB2; JUN; KAT2B.